Organism: Caenorhabditis elegans
Source: WormEnrichr library Coexpression Predicted GO Biological Process 2018
Set type: genes predicted for the term from their co-expression with genes already linked to it

Genes (133):
- ace-1 (Acetylcholinesterase 1)
- acn-1 (Inactive angiotensin-converting enzyme-related protein)
- acy-3 (adenylate cyclase)
- ajm-1 (Apical junction molecule;Apical junction molecule ajm-1)
- alg-1 (Protein argonaute-1)
- alp-1 (LIM zinc-binding domain-containing protein;PDZ and LIM domain protein Zasp)
- apl-1 (Amyloid-beta-like protein)
- apm-1 (MHD domain-containing protein)
- ark-1 (Ack-related non-receptor tyrosine kinase)
- asd-2 (K Homology domain-containing protein;RNA-binding protein asd-2)
- atf-2 (Transcription factor atf-2)
- atgp-1 (Aamy domain-containing protein;alpha-glucosidase)
- B0198.3 (Protein kinase domain-containing protein)
- bar-1 (Beta-catenin/armadillo-related protein 1)
- bicd-1 (Protein bicaudal D homolog)
- blmp-1 (B lymphocyte-induced maturation protein 1 homolog)
- col-76 (Nematode cuticle collagen N-terminal domain-containing protein)
- copb-1 (Coatomer subunit beta)
- copb-2 (putative coatomer subunit beta')
- cpna-1 (Copine family protein 1)
- deb-1 (Vinculin)
- dep-1 (Receptor-type tyrosine-protein phosphatase dep-1)
- dre-1 (F-box domain-containing protein;F-box protein dre-1)
- dys-1 (Dystrophin;Dystrophin-1)
- eat-17 (Rab GTPase-activating protein eat-17)
- eat-6 (Sodium/potassium-transporting ATPase subunit alpha)
- eef-1A.2 (Elongation factor 1-alpha)
- eff-1 (Protein kinase domain-containing protein)
- egl-13 (HMG box domain-containing protein;Transcription factor egl-13)
- egl-15 (Myoblast growth factor receptor egl-15;receptor protein-tyrosine kinase)
- egl-19 (Voltage-dependent L-type calcium channel subunit alpha)
- egl-30 (Guanine nucleotide-binding protein subunit alpha)
- egl-44 (TEA domain-containing protein;Transcription enhancer factor-like protein egl-44)
- emb-9 (Collagen alpha-1(IV) chain)
- eps-8 (SAM domain-containing protein;SH3 domain-containing protein)
- etr-1 (RRM domain-containing protein)
- exc-5 (DH domain-containing protein)
- exc-7 (RRM domain-containing protein)
- F11E6.8 (Protein kinase domain-containing protein;Serine-threonine/tyrosine-protein kinase catalytic domain-containing protein)
- F26A10.2 (C2H2-type domain-containing protein)
- F43B10.1 (EF-hand domain-containing protein)
- F44A2.5 (MIF4G domain-containing protein)
- F54D1.6 (uncharacterized protein)
- frm-3 (FYVE, RhoGEF and PH domain-containing protein 6;Moesin/ezrin/radixin homolog 1)
- ftt-2 (14-3-3 domain-containing protein;14-3-3-like protein 2)
- fut-8 (Alpha-(1,6)-fucosyltransferase)
- gid-2 (RING-Gid-type domain-containing protein)
- gldi-7 (Sodium/potassium-transporting ATPase subunit beta-1-interacting protein)
- grh-1 (GRHL1/CP2 C-terminal domain-containing protein;Grainyhead-like protein 1 homolog;Grh/CP2 DB domain-containing protein)
- gsnl-1 (Gelsolin-like protein 1)
- hbl-1 (C2H2-type domain-containing protein;Hunchback-like protein)
- hda-4 (Histone deacetylase 4)
- hif-1 (Hypoxia-inducible factor 1;PAS domain-containing protein)
- hlb-1 (Liprin-beta homolog)
- ikb-1 (Death domain-containing protein)
- jmjd-3.1 (JmjC domain-containing protein;Lysine-specific demethylase jmjd-3.1)
- jph-1 (Junctophilin-1)
- kin-2 (cAMP-dependent protein kinase regulatory subunit)
- kin-29 (Serine/threonine-protein kinase kin-29)
- klc-2 (Kinesin light chain)
- laf-1 (ATP-dependent RNA helicase laf-1)
- let-2 (Collagen alpha-2(IV) chain)
- let-805 (Fibronectin type-III domain-containing protein;SHOCT domain-containing protein)
- lin-1 (ETS domain-containing protein)
- mab-31 (Male abnormal protein mab-31)
- mbl-1 (Muscleblind-like protein)
- mig-6 (Papilin)
- mlc-1 (Myosin regulatory light chain 1)
- mlk-1 (Mitogen-activated protein kinase kinase kinase mlk-1)
- mnr-1 (Menorin)
- mrp-1 (ABC-type glutathione-S-conjugate transporter)
- mup-2 (Troponin T)
- myo-3 (Myosin-3)
- nhl-1 (RING finger protein nhl-1;RING-type domain-containing protein)
- nhr-3 (Nuclear hormone receptor family member nhr-3)
- nhx-4 (Sodium/hydrogen exchanger)
- nkb-1 (Sodium/potassium-transporting ATPase subunit beta-1)
- nsy-4 (Clc-like protein)
- par-1 (Serine/threonine-protein kinase par-1)
- pat-12 (Protein pat-12)
- pat-2 (Integrin alpha pat-2)
- pat-4 (Integrin-linked protein kinase homolog pat-4)
- peb-1 (FLYWCH-type zinc finger-containing protein peb-1)
- plx-2 (Plexin-2)
- ppm-2 (putative protein phosphatase 2C T23F11.1)
- rab-1 (RAB family)
- rab-11.1 (Ras-related protein rab-11.1)
- rbc-1 (RAVE complex protein Rav1 C-terminal domain-containing protein)
- rgl-1 (Ral guanine nucleotide dissociation stimulator-like 1)
- rig-6 (Contactin rig-6)
- rin-1 (Protein kinase domain-containing protein;Protein sprint;Rab-GAP TBC domain-containing protein;SH2 domain-containing protein;TLDc domain-containing protein;VPS9 domain-containing protein)
- rrc-1 (GTPase-activating protein rrc-1)
- sdpn-1 (SH3 domain-containing protein)
- sem-4 (Spalt-like protein sem-4)
- set-30 (MYND-type domain-containing protein)
- shn-1 (Protein shank)
- slo-1 (BK channel;Calcium-activated potassium channel slo-1)
- sma-5 (Mitogen-activated protein kinase sma-5;Protein kinase domain-containing protein)
- smp-1 (Sema domain-containing protein;Semaphorin-1A)
- snf-1 (Sodium: Neurotransmitter symporter Family)
- soc-2 (Leucine-rich repeat protein soc-2)
- sup-12 (RRM domain-containing protein)
- sup-37 (C2H2-type domain-containing protein)
- syg-1 (Ig-like domain-containing protein;Synaptogenesis protein syg-1)
- T04B8.5 (Solute carrier family 12 member 9)
- tax-6 (Serine/threonine-protein phosphatase 2B catalytic subunit)
- tln-1 (FERM domain-containing protein;I/LWEQ domain-containing protein;Talin central domain-containing protein)
- tni-1 (Troponin I 1)
- tnt-3 (TropoNin T;Troponin T)
- trak-1 (HAP1 N-terminal domain-containing protein)
- tsp-14 (Tetraspanin-14)
- tub-2 (Tubby C-terminal domain-containing protein)
- uig-1 (PH domain-containing protein;Protein vav)
- unc-112 (Protein unc-112)
- unc-115 (Actin-binding lim zn-finger protein limatin involved in axon guidance)
- unc-116 (Kinesin heavy chain)
- unc-44 (AO66 ankyrin;Ankyrin-2;Trans-sialidase;UNC-44;ZU5 domain-containing protein)
- unc-45 (UNC-45/Cro1/She4 central domain-containing protein)
- unc-52 (Basement membrane proteoglycan;Basement membrane-specific heparan sulfate proteoglycan core protein;Ig-like domain-containing protein)
- unc-53 (Adapter protein unc-53;Calponin-homology (CH) domain-containing protein)
- unc-60 (Actin-depolymerizing factor 2)
- unc-68 (Ryanodine receptor)
- unc-70 (Spectrin beta chain)
- unc-82 (Protein kinase domain-containing protein)
- unc-83 (KASH domain-containing protein;Nuclear migration protein unc-83)
- unc-96 (CRE-UNC-96 protein)
- unc-97 (LIM domain-containing protein unc-97)
- vab-10 (Calponin-homology (CH) domain-containing protein;GAR domain-containing protein;Microtubule-actin cross-linking factor 1;Nesprin-1;Spectrin beta chain)
- vab-19 (ANK_REP_REGION domain-containing protein)
- zag-1 (Zinc finger E-box-binding homeobox protein zag-1)
- ZC190.4 (SAM domain-containing protein)
- zfh-2 (Zinc Finger and Homeobox;Zinc finger homeobox protein 4;Zinc finger protein)
- zipt-13 (Zrt (ZRT), Irt- (IRT-) like Protein Transporter)

Gene set: actin filament organization (GO:0007015)
